SR
Homo sapiens, Harmonizome dataset COSMIC Cell Line Gene Mutation Profiles

Set type: cell line
Association: gene-cell line associations by mutation of gene in cell line
Measurement: gene mutation by data aggregation

Genes (253):
FAM169A, POFUT1, UBXN7, KRT78, CMYA5, TNS1, OR2G6, AGAP3, DCDC1, ITGB8, CSMD1, CHD8, NDST1, CAPN15, NDUFV3, C1QTNF3, STXBP5, LFNG, SLC38A1, NPAS2, HTR3A, HECTD2, DMXL1, PCDHGB1, ACTR1B,
PLCB1, WDR36, NLRC4, MUC5AC, CDKL2, SP100, RTL1, ENGASE, ZFHX3, PRSS55, AFG2A, LCE3D, GRIN2A, LRRN2, DACH1, SPATA2, PPIL4, PCDHB2, HFM1, TTN, ANAPC5, ADAMTSL4, ADGRG7, C8A, NDUFB8,
PSD, PHYH, CTR9, PKN3, PAXIP1, SLC6A17, DNAH11, ZDHHC16, RPL8, ZNF407, SBNO1, FN1, MFSD12, FAM107B, ZNF552, SI, KRT74, AMPD2, SUCLA2, PELP1, ECM2, CPPED1, HSD17B4, ARHGAP40, PREPL,
ZNF776, FMO3, FRYL, EIF4A1, MAP7, PRUNE2, ACTN4, H2BC1, ZFP91, ANKRD36, GLUD1, TMTC3, HYOU1, WFIKKN2, USP1, KCNJ1, CCT2, DOP1B, BCL11B, RLN1, ARL13B, MYO3B, PUM2, HIBADH, HYDIN,
TMC7, PLEKHM2, SLC25A13, TENM4, ELF3, LRRC14B, FFAR3, ALMS1, PKHD1, FCGBP, NR2C1, HMGCLL1, NLRP2, PIKFYVE, GBF1, KLHL33, OR4K1, MUC4, PPID, KIAA1217, TLL2, PPP1CC, COL12A1, CLPX, SERPINE1,
MAGEE2, SDK2, SOHLH1, FIG4, ANK1, ZNF717, NUP155, SLIT1, XPC, SEMA6A, FLG, ARSL, PCNX2, PAPSS1, FHAD1, STUB1, MSH2, SLITRK6, BBS4, GJA3, MUC16, ATP2C2, STXBP5L, CFAP43, PGM2L1,
ZC3H3, PRDM16, KRTAP5-2, HIPK3, ZFP91-CNTF, SPOPL, AGBL1, RSPH3, GSAP, TTLL5, DMGDH, CCNI2, CHD1, RP1, GPRIN1, MLLT10, KNCN, MYH13, RP1L1, DPCD, ATP2B1, NLRP3, EIF3B, KLHDC4, COL6A3,
B4GALT1, SFTPA1, ALG2, PDE4C, SKA2, TUSC3, CNTRL, SIDT2, OR4K2, CCR6, POLI, AKAP8L, SLC4A4, ACVR1C, FANCA, KIAA1614, OSBP2, LMTK2, TNRC18, IGSF3, BCL11A, FCRL1, TMEM37, IL10RB, NRSN1,
MICALL2, PRAMEF2, PMPCB, ERAP2, RBM12, RPL4, HLA-B, LRRC56, PCDHA2, ZNF429, MUC5B, NRG1, PRAME, EPB41L4A, KRT20, WDR6, COG4, FRMD4B, TPTE, CHD4, NR2F1, ADD2, PEX26, IFI44, OR10A2,
NFU1, OR11G2, FMNL3, MYD88, MAS1, TMEM208, PLCB3, NDUFA12, DNMT3L, ATP6V1C1, CUBN, DLG2, JUNB, MFF, RFTN2, TMED8, NSMCE4A, NSD1, JMJD6, POLR3B, TEKT4, OR8K3, KRT34, SPAM1, DIRAS1,
KIF26A, PDGFA, CST2
